Organism: Homo sapiens
Source: DrugCentral

Targets (12):
- ABCC1 (ATP binding cassette subfamily C member 1 (ABCC1 blood group)): pKi 6.72; transporter
- ADORA3 (adenosine A3 receptor): pKi 5.53; gpcr
- AKR1C1 (aldo-keto reductase family 1 member C1): pIC50 7.32; enzyme
- CYP2C9 (cytochrome P450 family 2 subfamily C member 9): pIC50 7.796; enzyme
- EYA2 (EYA transcriptional coactivator and phosphatase 2): pIC50 4.99; enzyme
- EYA3 (EYA transcriptional coactivator and phosphatase 3): pIC50 5.08; enzyme
- HTR2B (5-hydroxytryptamine receptor 2B): pKi 5.94; gpcr
- MAPK1 (mitogen-activated protein kinase 1): pIC50 5.711; kinase
- MAPK14 (mitogen-activated protein kinase 14): pIC50 5.908; kinase
- PDE4A (phosphodiesterase 4A): pIC50 5.976; enzyme
- PTPN1 (protein tyrosine phosphatase non-receptor type 1): pIC50 4.27; enzyme
- SLC22A12 (solute carrier family 22 member 12): inhibitor; mechanism of action; pIC50 7.59; transporter

Compound: benzbromarone
